malate synthase activity
Danio rerio, Gene Ontology annotations

Catalysis of the reaction: acetyl-CoA + glyoxylate + H2O = (S)-malate + CoA + H+.

Identifier: GO:0004474
Parent terms: is a acyltransferase activity, acyl groups converted into alkyl on transfer
Aspect: molecular function
Evidence codes: IDA direct assay

Shown not to apply (1):
- ugl (ureidoglycolate lyase): enables, IDA PMID:37043529
